Organism: Homo sapiens
Source: GenCC gene-disease validity submissions

Genes (1):
- LDB3 (LIM domain binding 3): moderate (autosomal dominant, Ambry Genetics); strong (autosomal dominant, Labcorp Genetics (formerly Invitae)) PMID:15668942 PMID:17337483; limited (autosomal dominant, G2P); strong (autosomal dominant, PanelApp Australia) PMID:14660611 PMID:14662268; 1 more

Disease: myofibrillar myopathy 4
Identifier: MONDO:0012277
